Inh L1 VIP KLHDC8B - Brain
Homo sapiens, Enrichr library HuBMAP ASCTplusB augmented 2022

Set type: marker genes of a cell type
Resource: https://hubmapconsortium.github.io/ccf-asct-reporter/

Genes (102):
- ACSL6 (acyl-CoA synthetase long chain family member 6)
- AJAP1 (adherens junctions associated protein 1)
- ANK3 (ankyrin 3)
- ANKS1B (ankyrin repeat and sterile alpha motif domain containing 1B)
- ATP8A1 (ATPase phospholipid transporting 8A1)
- ATP8A2 (ATPase phospholipid transporting 8A2)
- CACNB4 (calcium voltage-gated channel auxiliary subunit beta 4)
- CACNG2 (calcium voltage-gated channel auxiliary subunit gamma 2)
- CACNG3 (calcium voltage-gated channel auxiliary subunit gamma 3)
- CADM2 (cell adhesion molecule 2)
- CALN1 (calneuron 1)
- CAMK2B (calcium/calmodulin dependent protein kinase II beta)
- CELF4 (CUGBP Elav-like family member 4)
- CNKSR2 (connector enhancer of kinase suppressor of Ras 2)
- CNNM1 (cyclin and CBS domain divalent metal cation transport mediator 1)
- CNTN4 (contactin 4)
- CPEB3 (cytoplasmic polyadenylation element binding protein 3)
- DDX25 (DEAD-box helicase 25)
- DLG2 (discs large MAGUK scaffold protein 2)
- DLGAP2 (DLG associated protein 2)
- DPP10 (dipeptidyl peptidase like 10)
- DPP6 (dipeptidyl peptidase like 6)
- ERC2 (ELKS/RAB6-interacting/CAST family member 2)
- ERICH3 (glutamate rich 3)
- FAM135B (family with sequence similarity 135 member B)
- FGF12 (fibroblast growth factor 12)
- FRRS1L (ferric chelate reductase 1 like)
- FUT9 (fucosyltransferase 9)
- GABBR2 (gamma-aminobutyric acid type B receptor subunit 2)
- GABRA1 (gamma-aminobutyric acid type A receptor subunit alpha1)
- GABRA2 (gamma-aminobutyric acid type A receptor subunit alpha2)
- GABRA4 (gamma-aminobutyric acid type A receptor subunit alpha4)
- GABRB2 (gamma-aminobutyric acid type A receptor subunit beta2)
- GABRB3 (gamma-aminobutyric acid type A receptor subunit beta3)
- GABRG1 (gamma-aminobutyric acid type A receptor subunit gamma1)
- GABRG2 (gamma-aminobutyric acid type A receptor subunit gamma2)
- GAD2 (glutamate decarboxylase 2)
- GLRA3 (glycine receptor alpha 3)
- GPR22 (G protein-coupled receptor 22)
- GPR83 (G protein-coupled receptor 83)
- GRIN2A (glutamate ionotropic receptor NMDA type subunit 2A)
- GRM5 (glutamate metabotropic receptor 5)
- HCN1 (hyperpolarization activated cyclic nucleotide gated potassium channel 1)
- HMGCLL1 (3-hydroxy-3-methylglutaryl-CoA lyase like 1)
- HS6ST3 (heparan sulfate 6-O-sulfotransferase 3)
- HTR5A (5-hydroxytryptamine receptor 5A)
- IPCEF1 (interaction protein for cytohesin exchange factors 1)
- ITGBL1 (integrin subunit beta like 1)
- KCNB1 (potassium voltage-gated channel subfamily B member 1)
- KCNJ3 (potassium inwardly rectifying channel subfamily J member 3)
- KCNT1 (potassium sodium-activated channel subfamily T member 1)
- KCNV1 (potassium voltage-gated channel modifier subfamily V member 1)
- KLHL34 (kelch like family member 34)
- KRT222 (keratin 222)
- KSR2 (kinase suppressor of ras 2)
- LGI1 (leucine rich glioma inactivated 1)
- MYT1L (myelin transcription factor 1 like)
- NAPB (NSF attachment protein beta)
- NCALD (neurocalcin delta)
- NEGR1 (neuronal growth regulator 1)
- NRXN1 (neurexin 1)
- NRXN3 (neurexin 3)
- OLFM3 (olfactomedin 3)
- OPCML (opioid binding protein/cell adhesion molecule like)
- PCSK2 (proprotein convertase subtilisin/kexin type 2)
- PHACTR1 (phosphatase and actin regulator 1)
- PHACTR3 (phosphatase and actin regulator 3)
- PLCXD3 (phosphatidylinositol specific phospholipase C X domain containing 3)
- PRKCB (protein kinase C beta)
- PTCHD1 (patched domain containing 1)
- RAB3C (RAB3C, member RAS oncogene family)
- RALYL (RALY RNA binding protein like)
- RAPGEF4 (Rap guanine nucleotide exchange factor 4)
- RASGRF1 (Ras protein specific guanine nucleotide releasing factor 1)
- RBFOX1 (RNA binding fox-1 homolog 1)
- REPS2 (RALBP1 associated Eps domain containing 2)
- RGS7BP (regulator of G protein signaling 7 binding protein)
- RIMS1 (regulating synaptic membrane exocytosis 1)
- RIMS2 (regulating synaptic membrane exocytosis 2)
- SAMD12 (sterile alpha motif domain containing 12)
- SCN2B (sodium voltage-gated channel beta subunit 2)
- SCN3B (sodium voltage-gated channel beta subunit 3)
- SGSM1 (small G protein signaling modulator 1)
- SLC24A2 (solute carrier family 24 member 2)
- SLC60A1 (solute carrier family 60 member 1)
- SLC7A14 (solute carrier family 7 member 14)
- SLITRK4 (SLIT and NTRK like family member 4)
- ST8SIA3 (ST8 alpha-N-acetyl-neuraminide alpha-2,8-sialyltransferase 3)
- SV2B (synaptic vesicle glycoprotein 2B)
- SVOP (SV2 related protein)
- SYNPR (synaptoporin)
- SYT1 (synaptotagmin 1)
- SYT16 (synaptotagmin 16)
- TCEAL2 (transcription elongation factor A like 2)
- TCEAL6 (transcription elongation factor A like 6)
- TDRD6 (tudor domain containing 6)
- TMEM130 (transmembrane protein 130)
- TNR (tenascin R)
- TRHDE (thyrotropin releasing hormone degrading enzyme)
- UNC13C (unc-13 homolog C)
- VSNL1 (visinin like 1)
- VWC2 (von Willebrand factor C domain containing 2)
